Organism: Homo sapiens
Source: ChEA3 tissue library, ovary
Content: genes co-expressed with the factor in samples of this tissue

Co-expressed genes (300):
SBK2, AC243687.1, TMEM278, UQCRHP1, NAT14, SLC22A17, KLRC3, KB-1410C5.1, RP11-481K16.2, OR7E126P, CCR12P, TMEM31, RP11-1042B17.1, UCN3, HNRNPA1P58, ASIC4, RP11-399K21.5, OR6L2P, KLK12, AC010240.3, CALY, SBK3, MUC20P1, AC104297.1, CALCA,
ATP2C2, SIGLEC17P, FEV, AC114755.3, KRT8P30, BSN, EMC9, TEX13C, ASCL1, CRYBA2, AGFG2, CELF3, RPUSD1, FBXO31, GPR142, OR52Y1P, BCRP1, MEAK7, CNGB1, ATP6V0CP3, KRTAP2-4, SERPINA9, CDON, MRGPRG, OR7E91P,
ATP7A, LY6G5C, MUC13, GOLGA8T, RP11-67H24.1, OR2A25, C2CD4B, IHH, CCDC144NL, EXO5, DDX53, RBMXP2, INSM1, KRT40, CER1, FGFR3P5, STX7, POU5F1, GET1P1, CDH17, VAT1L, BACC1, HES3, RP1-203C2.2, RP11-313I2.13,
ADRB1, OR51F3P, RP11-95P9.1, RP11-583F24.6, MRPL43, HERC2P5, LIN28A, SLC35D3, TUBB2B, C2CD4A, KCNH6, OTX2, PBLD, AP3M2, HERC2P8, RP11-312B18.1, SGSM1, ZSWIM8, PMEL, FBXL20, RP11-368M16.5, OR7E157P, RP11-486M3.3, WNT8A, FTH1P14,
TMEM210, CTD-2571E19.3, VRTN, STX1A, CPLX2, OCIAD1, ERICH2, SLC25A24P2, PRTG, RP11-722G7.1, OR7E25P, C1QL2, SPSB4, MTND2P23, ZDHHC14, CIB2, PLA2G4F, RP11-322L17.1, WNT10B, C14orf93, COL2A1, RP11-532F6.2, TEKT5, ZIC2, TUBB2A,
NCKAP5L, NDUFB2P1, SEMA6A, EEIG1, RP11-640N20.9, RP11-318G8.1, CFAP100, STK16, RP11-160N1.8, GHRH, SCGN, MTNR1B, RP4-785G19.2, RP11-241F15.9, FGFBP3, MRGPRE, CD180, SOX2, JAKMIP3, HMX2, VDAC2P4, RP11-132A1.6, NR0B1, AC087499.7, VIL1,
BCRP3, WNT9B, SIGLEC20P, GET1, RPS3AP23, TXNDC2, RP1-302G2.5, EDNRB, KIF3B, RPL29P32, CAMK2D, MLN, SPTBN5, ADSS1, RP11-29O6.2, HECA, NRXN1, ZNF865, CEACAM5, ZSCAN10, GBX2, PRPH2, SNAP25, AC090774.2, HAUS4P1,
FAM27D1, RP11-83M16.4, HTR5A, TAC3, ZNF45, CTD-2134P3.2, CAPN8, ANXA13, PAMR1, GSTT1, SOX21, OR51E2, RP11-223J15.2, RIMBP2, GAR1, LDLRAD1, RPL26P31, OGA, RP11-561N12.5, TPI1P3, LRRC74B, GOLGA8IP, ART5, IGF2BP1, TLCD5,
RP11-392E22.9, AC087499.5, PTCHD3P3, LEFTY1, GOLGA5P1, PCLO, RP11-589F5.4, CBFA2T2, XKR7, OR7E5P, DNAJC6, ARHGAP11B, WNT1, NSUN5P2, CHGA, SLC9A7P1, GRIN2D, CNTNAP2, RP11-168A11.4, GLIPR1L1, YWHAEP1, PRKCZ, NMNAT1P3, PTF1A, TEX13B,
H2BW1, FAM236A, AC010547.9, TCEAL7, RP1-99E18.2, B3GNT6, RP11-350D17.3, GIP, NR6A1, NES, SLC2A3, RP11-241F15.10, RPL3P13, TAGLN3, CDC34, HSPA2, UNC5CL, GYG2, B4GALNT2, MUSTN1, ZFP1, HNF1A, PFKFB4, DYNLL1P4, SNX29P1,
AC005281.1, HOXB7, TUBB8P5, BAHCC1, TRIM71, RPRM, XKR8, CICP24, RP11-672L10.5, LHX2, OR7E15P, ASS1P9, CST11, KRTAP13-4, LHFPL4, GJD3, ASIC2, RPSAP38, AC131097.4, RP11-119H12.3, MVD, NECTIN4, EPB41, RPL34P17, RP11-34H11.3,
SLC29A1, RBL2, UGT1A13P, ZFR2, GORASP2, PIP5K1C, SSX4, SSX4B, GPX2, DXO, RP11-359H3.1, RP13-210D15.1, H2AC1, PTPRN2, EEPD1, PAAF1, ENTPD8, H2BC1, LRP5L, AC104306.4, RP11-728C8.1, EXOC3L1, MRPL21, TRIM35, GABBR1

Transcription factor: NKX1-2 (NK1 homeobox 2)
